TBA (M66)
Homo sapiens, Blood transcription modules (Li and others, 2014)

Genes (17):
- SLC31A2 (solute carrier family 31 member 2)
- CPVL (carboxypeptidase vitellogenic like)
- IFI30 (IFI30 lysosomal thiol reductase)
- CYP1B1 (cytochrome P450 family 1 subfamily B member 1)
- IDO1 (indoleamine 2,3-dioxygenase 1)
- SHTN1 (shootin 1)
- CST3 (cystatin C)
- FCER1G (Fc epsilon receptor Ig)
- SLC7A7 (solute carrier family 7 member 7)
- ALDH2 (aldehyde dehydrogenase 2 family member)
- MAFB (MAF bZIP transcription factor B)
- CYBB (cytochrome b-245 beta chain)
- ADAP2 (ArfGAP with dual PH domains 2)
- KMO (kynurenine 3-monooxygenase)
- HMOX1 (heme oxygenase 1)
- BTK (Bruton tyrosine kinase)
- KYNU (kynureninase)
